# sesquiterpenoid biosynthetic process

Organism: Arabidopsis thaliana
Source: Gene Ontology annotations
Aspect: biological process
Evidence codes: IDA direct assay; IMP mutant phenotype

The chemical reactions and pathways resulting in the formation of sesquiterpenoid compounds, terpenoids with three isoprene units.

Genes annotated directly (5):
- TPS13 (terpenoid synthase 13): acts upstream of or within, IDA PMID:16297850
- AT5G44630 (Terpenoid cyclases/Protein prenyltransferases superfamily protein): acts upstream of or within, IDA PMID:15918888
- TPS03 (terpene synthase 03): acts upstream of or within, IMP PMID:20463089
- TPS12 (terpenoid synthase 12): acts upstream of or within, IDA PMID:16297850
- TPS21 (terpene synthase 21): acts upstream of or within, IDA PMID:15918888

Further genes annotated to more specific terms (17):
- NCED2 (nine-cis-epoxycarotenoid dioxygenase 2)
- LBO1 (2-oxoglutarate (2OG) and Fe(II)-dependent oxygenase superfamily protein)
- AAO3 (abscisic aldehyde oxidase 3)
- NCED6 (nine-cis-epoxycarotenoid dioxygenase 6)
- ABA1 (zeaxanthin epoxidase (ZEP) (ABA1))
- D27 (beta-carotene isomerase D27-like protein)
- NCED9 (nine-cis-epoxycarotenoid dioxygenase 9)
- NCED3 (nine-cis-epoxycarotenoid dioxygenase 3)
- ABA3 (molybdenum cofactor sulfurase (LOS5) (ABA3))
- CCD7 (carotenoid cleavage dioxygenase 7)
- ABA2 (NAD(P)-binding Rossmann-fold superfamily protein)
- NCED5 (nine-cis-epoxycarotenoid dioxygenase 5)
- ABA4 (abscisic acid (aba)-deficient 4)
- AT3G03990 (alpha/beta-Hydrolases superfamily protein)
- AT4G36470 (S-adenosyl-L-methionine-dependent methyltransferases superfamily protein)
- AT1G64680 (beta-carotene isomerase D27)
- CCD8 (carotenoid cleavage dioxygenase 8)

Identifier: GO:0016106
Synonyms: sesquiterpenoid anabolism; sesquiterpenoid biosynthesis; sesquiterpenoid formation; sesquiterpenoid synthesis
Parent terms: is a sesquiterpenoid metabolic process; is a terpenoid biosynthetic process
Child terms with annotated genes: abscisic acid biosynthetic process (10); strigolactone biosynthetic process (7)
